# peptide transport

Organism: Xenopus laevis
Source: Gene Ontology annotations
Aspect: biological process
Evidence codes: IEA electronic annotation

The directed movement of peptides, compounds of two or more amino acids where the alpha carboxyl group of one is bound to the alpha amino group of another, into, out of or within a cell, or between cells, by means of some agent such as a transporter or pore.

Genes annotated directly (1):
- abcb9.L (ATP binding cassette subfamily B member 9 L homeolog): acts upstream of or within, IEA

Further genes annotated to more specific terms (9):
- hnf1b.S (HNF1 homeobox B S homeolog)
- slc15a2.L (solute carrier family 15 member 2 L homeolog)
- slc15a4.L (solute carrier family 15 member 4 L homeolog)
- hnf1a.L (HNF1 homeobox A L homeolog)
- slc15a2.S (solute carrier family 15 member 2 S homeolog)
- vip.L (vasoactive intestinal peptide L homeolog)
- hnf1a.S (HNF1 homeobox A S homeolog)
- hnf1b.L (HNF1 homeobox B L homeolog)
- slc15a4.S (solute carrier family 15 member 4 S homeolog)

Identifier: GO:0015833
Parent terms: is a transport
Child terms with annotated genes: peptide secretion (5); oligopeptide transport (4)
